# urate metabolic process

Organism: Gallus gallus
Source: Gene Ontology annotations
Aspect: biological process
Evidence codes: IEA electronic annotation

The chemical reactions and pathways involving urate, the anion of uric acid, 2,6,8-trioxypurine, the end product of purine metabolism in certain mammals and the main excretory product in uricotelic animals.

Genes annotated directly (2):
- CARMIL1 (capping protein regulator and myosin 1 linker 1): involved in, IEA
- SLC2A9 (solute carrier family 2 member 9): involved in, IEA

Further genes annotated to more specific terms (2):
LOC101747367, XDH

Identifier: GO:0046415
Synonyms: urate metabolism
Parent terms: is a small molecule metabolic process; is a purine-containing compound metabolic process
Child terms with annotated genes: urate catabolic process (1); urate biosynthetic process (1)
